Lmo2 (LIM domain only 2)
Mus musculus, ChIP-Atlas target genes

Method: ChIP-seq peaks within 1 kb of the transcription start site, averaged over public experiments; at most 1,000 genes are listed

Genes ranked by mean peak score (1000):
Sde2, Nfe2, Cltc, Lyl1, Msh6, Itga2b, Tti1, Rprd1b, Kmt5b, Spi1, Vamp8, Cnot2, Hhex, Laptm5, Rgs18, Calm5, Cd276, Usp37, Cnot9, Gnb2, F2rl3, Isca1, Csf2rb, Trmt2a, Ranbp1,
Cstf2, Rbp2, Atp8b2, Nyx, Phf12, Depdc1b, F2r, Dedd, Colq, Klhl6, Zhx1, Cbfa2t3, P2rx1, St6gal1, Gne, Calr, Cdcp2, Rabl2, Zbtb47, Calm4, Gramd1b, Mzb1, Orc5, 9930012K11Rik, Grap2,
Ccdc71, Lims1, Mpo, Klhdc8b, Slc18a2, Ppp1r16b, Rcn1, Tespa1, Spns2, Ptafr, Npas4, Unc13d, Fhit, Zfp1, Cxxc5, Tmem229b, Mrpl1, Bank1, Or4e2, Smim3, Mcpt8, Slc15a3, Rabgef1, Fam222b, B9d2,
Tlr12, Ndufb7, Crlf3, Pglyrp1, Mtf2, Tbcd, Mrps28, Pcbp2, Snrnp27, Smarcd2, Psma6, Ogt, S100a3, Phf14, Timm13, Tax1bp1, Ppif, Dhrs11, Or6k2, 6030468B19Rik, Prpf40a, Arl6ip6, Adgrg1, Ms4a7, Cd244a,
Rasgrp3, Mrpl53, Zcchc8, Endou, Flt3l, Dnajc11, Artn, Dclre1c, Rbks, Babam2, Supt7l, Slc4a1ap, Mgat1, Csf2rb2, H2-DMa, Togaram1, Rasal3, Klhl28, Cd2bp2, Rps3a1, Ublcp1, Rcc1l, Abr, Tent2, Tmem259,
Phip, Ndufs1, Eef1b2, Ctla2a, Rac2, Pstpip1, Meig1, Mbnl1, Guf1, Romo1, Nfs1, Naa20, Sar1b, Odad1, Spp1, Coxfa4, Ak1, Hpn, Btla, Luzp1, Zfp513, Chid1, Tbc1d22a, Ube2g2, Nelfcd,
Gpr12, Mapk14, Pgls, Havcr2, Larp4, Hnrnpf, Tmem248, Nlrp1b, Rassf2, Fkbp1a, Dglucy, Cmtm7, Erlec1, Asb3, Tal1, Stag1, Slc2a6, Sucnr1, Bnc2, Wdr5, Snrnp200, 1810024B03Rik, Nipsnap3a, Qrfp, Scap,
Sla2, Ccz1, Rsu1, Vars1, D17H6S56E-5, Matn1, Mei4, Mgat4b, Il18rap, Nt5dc3, Dusp22, Dhrs9, Enkd1, 4933405L10Rik, Rsad1, Vps37b, Slc26a11, Sgsh, Mrpl20, Rps20, Sypl1, Tmco1, Ugt1a6a, Cd69, Prkar1a,
Zfp13, Synj2, Tmem150b, Trip12, Fbxo36, Nos3, Chmp4b, Zfp385a, Klrd1, Il16, Glra1, Slc41a3, Nwd1, Pkd1l2, Dhrs13, Stard10, Pheta2, Tmem86b, Steap3, Cpq, Amz2, Taok3, Ticam2, Tyw5, Maip1,
Cmah, Scamp4, Adat3, Arid5a, Kat8, Rpl27, Sspn, Pde8a, F13a1, Hikeshi, Pold3, Igll1, Pacsin2, Nedd9, Slc66a3, Atp1a3, Mief1, Vrk1, Chchd1, Wtap, Mgst3, Slirp, Nrp, Alkbh1, Zfp54,
Paqr7, Ago1, Asmt, Atp2a3, Rpf1, Csrp1, Ptcd3, Polr1a, Polm, Slc34a3, Eya3, Gvin1, Gvin2, Nudt15, Nol7, Adprs, Xkr7, Rps5, Smad5, Emid1, Cd300c, Hars2, Hars1, Hspe1, Hspd1,
Adipoq, Ptpre, Ripor1, Naca, Immt, Adnp, Pik3ap1, Hnf1b, Sppl2c, Vcl, Cyth4, Atp5mc2, Zbp1, Trip13, Brd9, Tmem198b, Dnajc14, Relch, Pign, Msantd4, Dhx33, Cd200r4, Nfe2l2, Fut7, Cnot10,
Rpl34-ps1, Rpl34, Thumpd3, Cacng2, Krit1, Ankib1, Ado, Rad23a, Ccdc88a, Flot1, Rnase11, Samsn1, Mia2, Eif3l, Tmem132b, Vps4a, Art4, Tomm70a, Gins4, Impdh2, Frs2, Eef2k, Apobec3, Tspan32, AI467606,
Nlrp1a, Haus1, Atp5f1a, Cnot8, Eri3, Fcgr1, Ctla2b, Prkcz, Hmgxb3, Hint3, Cd53, Lect2, Nup107, Ppm1f, Ppy, Yipf5, Prkd2, Sting1, Angpt1, Slc29a1, Usf1, Aldh3b1, Pprc1, Fermt3, Saxo2,
Morc3, Iqgap2, Efl1, Gck, Rffl, Exd1, Chp1, Tle6, Parl, Cluh, Il6ra, Map4k2, Il21r, Ccdc97, Yae1d1, Trem1, Hes5, Plvap, Eif3m, Morn2, Dhx57, Clns1a, Vps36, Sec14l2, Rpl3,
Ldlrad4, Neil1, Lat, Ist1, Acap1, Nr2c2, Fam110a, Cog3, Gabpb2, Atp6v0a1, Dicer1, Gp1ba, Fahd2a, Hspa5, Dock10, Iqsec3, I830077J02Rik, Rps29, Ninj1, Ifi47, Mapkap1, Nipsnap2, Nek9, Mcrs1, Epor,
Rasal1, Srp54a, Cenatac, Hes6, Rassf5, Spred1, Knop1, Iqck, Bpnt2, Ube2h, Pggt1b, Tnrc6a, Rps24, Ski, Tnfrsf21, Tnfaip1, Ift20, Ndufs8, Gpr107, Pigv, Ctr9, Scrn3, Cirsr, Clec12a, BC004004,
Mrps10, Defb47, Nt5dc1, Foxa1, Smyd5, Mrps18a, Twnk, Mrpl43, Selenoo, Neurl3, Asic4, Frg2f1, Foxj3, Nudt5, Cdc123, Rapgef1, Arrb1, Ablim1, Rps21, Dennd4b, Edem3, Slf1, 2210408I21Rik, Irgc, Cog7,
Dnmt3a, Mfap3, Fam114a2, Pten, Mrpl52, Ucp2, Calm2, Yme1l1, Susd1, Slc25a17, Mastl, Iffo1, E2f8, Orc4, Mbd5, Mrgpra9, Lbr, Ulk3, Tes, Manbal, Slc17a4, Mcl1, Kmt2d, Pira7, Pira6,
Pira4, Pira11, Gm14548, Celsr3, Ccm2, Eif2b2, Ralbp1, Itgal, Haao, Afg2a, Nudt6, Sytl1, Kdm4d, Cwc15, Picalm, Tbcb, Polr2i, Atp5me, Serp1, Eif2a, Ly6g5b, Zfp623, Eloc, Ccdc54, Runx3,
Cybc1, Ifrd2, Gsta13, Tfr2, Niban3, Parpbp, Nup37, Pik3cg, Pkn3, Il12a, Gngt2, Cd33, Abi3, Zbtb40, Mcph1, Psmc5, Ftsj3, Vsir, Dpp9, Pik3cd, Ppih, Adss1, Zdhhc7, Med4, Scrt1,
Zfp398, Mapk6, Ap1g1, Senp1, Pfkm, Tfap4, Cd79a, Drg2, Ppdpf, Otulin, Mtpn, Sipa1l1, Gfm1, Lbh, Oasl1, Kri1, Mtx3, Rala, Mmd, Cyp4f18, Cnot1, Baz2a, Wdr13, T2, Cpsf1,
Asxl2, Pcbp1, Rrbp1, Mtg2, Tusc1, Vstm2l, Rab44, Eif1ad, Banf1, Arrb2, Adrm1, Aim2, Dock8, Slc22a8, Zfp740, Trip4, Sap18b, Sap18, Snrpe, Ankrd24, Nkain3, Inf2, Ehd1, Pigc, 4930558K02Rik,
Atp1b3, Tob2, F10, Mrgpre, Lrrfip2, Gcnt1, Aacs, Fes, Thoc2, Cd82, Pi16, Mrps22, Tnfsf14, Or4k51, Marchf5, Cpeb3, Ftl1, Kdm3b, Itga4, Rfng, Gps1, Anapc15, Tlr9, Fam193b, Elf2,
Nfkbiz, Cmas, Ocrl, Gmnn, Mtpap, Mrps33, Dusp1, Iftap, Gle1, Aatk, Pf4, Smim10l1, Slc35a4, Apbb3, Ddx47, H4c4, Ogfrl1, Psmf1, B4galt7, S100a4, Gypc, P2rx7, Nr2c1, Gcc2, Ldha,
Letmd1, Miso1, Map2k2, Cx3cr1, Ccdc107, Treml2, Vps26c, Prr13, Runx1t1, Mrps30, Zfp160, Cenpu, Heatr6, Poln, Haus3, Snx19, Rpl37, Pcbd1, Htra2, Ndufs7, Limk1, Sf3b4, Akap13, Nfam1, Itgb2,
Comtd1, H2bc6, H1f4, Kdm8, Lnpep, Csnk1g1, Sys1, Tiprl, Mettl17, Rbm15, Mfsd8, Lpar5, Lst1, Cep55, Zbtb6, Gm5111, Noc4l, Ddx51, Aoc1, Cd28, Armcx3, Timm10, Pmpcb, Psmb7, Higd1a,
Galntl5, Slc48a1, Trpm2, Snx29, H1f2, Nlrp3, Dnajc10, Acox3, Sh3bp2, Fbp2, Trps1, Tbc1d15, Polr3b, Pold1, Atg16l1, Paip2, Rpl31, Kdm5a, Bcl7c, Hjurp, A730008H23Rik, Sec31a, Slc25a26, Prkacb, Ccdc57,
Yipf2, Timm29, Birc6, Arap1, Def6, H3c6, Trmt44, Fbxl13, Armc10, Rab8a, Il6, Ino80c, Bptf, Vps51, Cmklr1, Gcn1, Phactr1, Slc13a2, Denr, Poll, Dpcd, Tbce, Ulbp1, Chchd5, Aars2,
Ubac2, Map2k5, H4c11, Gfi1b, Wnk4, Clptm1l, Calm1, Erlin2, Ost4, Tmem234, Tmem123, Pafah2, Eif3i, Gimap5, Naa15, Ceacam2, Amdhd2, Trappc4, Rps25, Zcwpw2, Azi2, Atxn7l1, Scaf1, Fhip2a, Uqcc1,
Krr1, Rbm17, Rpl35, Ddx5, Cep95, Bfsp2, Gtf2a2, Vmac, Ndufa11, H4c3, Kcne3, Stard6, Etfa, Abhd18, 4930503L19Rik, Arpp21, Arhgap4, Ifitm7, Bmerb1, Irag2, Ppil3, Nif3l1, P2ry14, Slc39a13, Actr2,
Srp54c, Srp54b, Cd200r3, Cutc, Cox15, Acbd3, Dhx35, Tbcel, Aurkaip1, Erich1, Arnt, Tox4, Rab2b, Nxt1, Homer3, Taf1a, Ap1ar, Calr3, Calm3, 1700030K09Rik, Dcp1a, Snrpf, Otud6b, Klhdc2, Lonp2,
Wnt9a, Ctnna3, E2f1, Ercc6l2, Nfat5, Dapp1, Arih2, Kdm3a, Jaml, Zfp568, Lrrc8b, Rhobtb1, Fam161b, Coq6, Nlrx1, Arhgap30, Adcy7, Smpd1, Sh3glb1, Dnaja2, Arcn1, Tcirg1, Sf3a2, Plekhj1, Rab43,
Ptpn7, Cfp, Phf5a, Aco2, Arhgef3, Zfp1006, Pam16, Cd300c2, Tpp2, Haspin, Hectd1, Lrrc59, Tinagl1, Mmadhc, Nme1, Cnr2, Nme7, Blzf1, Il4ra, Spg7, Lmbr1, Cyp2d22, Clec2d, Rrs1, Atp13a3,
Tgif1, Tgoln2, Tgoln1, Atg101, Proser1, Nhlrc3, Lars2, Golga5, Stab1, H4c14, Macir, Armc8, Aoah, Hmbs, Scfd1, Myg1, Impact, Asb8, Lsmem1, Ap5s1, Exoc3, Sf3a3, Rab10, Ift46, Pex3,
Adat2, Ell3, Zfp69, Calhm2, Galnt2, Nub1, Fap, Zc3h6, Tnni2, Nccrp1, Ptprcap, H3c11, B3galt5, Emc7, Gp9, Smndc1, Ccar2, Psmb2, Cand1, Nktr, Milr1, Supt16, Lax1, Crisp3, Depp1,
Mtx1, Dennd6b, Cnrip1, Spns3, Csnk1g2, Zbtb26, Rabgap1, Cnpy3, H1f3, Dmpk, H3c3, Akt1, Lpin2, Ube2j2, Imp4, Vma22, Ap4e1, Pld4, Med7, Dynlt2b, Manea, Samm50, Smim14, Nsfl1c, H4c9,
Hdhd2, Pbxip1, Lrp8, Zbtb12, Baz1b, Zfp800, Thap11, Hectd2, Cd300lb, Pcnx3, Map3k11, Nceh1, Pnisr, Ric8b, Rdh14, Btbd19, Pgk1, Mrpl27, Eme1, Abcb4, Wapl, Qsox2, Tulp4, Atf4, Lamp1,
Dcun1d5, Bnip2, Mesd, Ypel3, Kif23, Vps13d, Ddx24, Selenoi, Mybbp1a, Utp23, Rasgrp2, Abca1, Snap25, Arl6ip1, Cyp51, Armh3, Ctse, Prg3, Lrrc51, Cfc1, Top1mt, Exosc8, Alg5, Crnkl1, Cfap61,
Rwdd3, Phf7, Eaf2, Bap1, Ube2i, Vps18, Dgkz, Lamtor3, Il1r2, Spg21, Scimp, Ccs, Ccdc87, Srcap, Snrpd1, Trp53rkb, Mrpl44, Hcls1, Edc4, Appl2, Chm, Ier2, Ica1l, Piezo1, H4c18
